Set: Mastitis
Species: Homo sapiens
Database: Harmonizome dataset DisGeNET Gene-Disease Associations
Link: https://www.disgenet.org/browser/0/1/0/C0024894
Set type: disease
Association: gene-disease associations curated from genetic association studies
Measurement: genetic association by data aggregation from genome-wide association and other genetic association studies

Genes (115):
- A2M (alpha-2-macroglobulin)
- ABO (ABO, alpha 1-3-N-acetylgalactosaminyltransferase and alpha 1-3-galactosyltransferase)
- AFP (alpha fetoprotein)
- ALCAM (activated leukocyte cell adhesion molecule)
- AMACR (alpha-methylacyl-CoA racemase)
- ANGPTL2 (angiopoietin like 2)
- ANGPTL3 (angiopoietin like 3)
- ARID4B (AT-rich interaction domain 4B)
- B4GALT1 (beta-1,4-galactosyltransferase 1)
- CAVIN2 (caveolae associated protein 2)
- CCL4 (C-C motif chemokine ligand 4)
- CD14 (CD14 molecule)
- CD163 (CD163 molecule)
- CD34 (CD34 molecule)
- CFB (complement factor B)
- COL1A1 (collagen type I alpha 1 chain)
- CRLS1 (cardiolipin synthase 1)
- CRP (C-reactive protein)
- CSF3 (colony stimulating factor 3)
- CXCL12 (C-X-C motif chemokine ligand 12)
- CXCL8 (C-X-C motif chemokine ligand 8)
- CXCR2 (C-X-C motif chemokine receptor 2)
- CYP1A1 (cytochrome P450 family 1 subfamily A member 1)
- CYP24A1 (cytochrome P450 family 24 subfamily A member 1)
- CYP2R1 (cytochrome P450 family 2 subfamily R member 1)
- DEFB103A (defensin beta 103A)
- DEFB103B (defensin beta 103B)
- DGAT1 (diacylglycerol O-acyltransferase 1)
- DOCK3 (dedicator of cytokinesis 3)
- FGF12 (fibroblast growth factor 12)
- FGF2 (fibroblast growth factor 2)
- FGF21 (fibroblast growth factor 21)
- GABPA (GA binding protein transcription factor subunit alpha)
- GALNS (galactosamine (N-acetyl)-6-sulfatase)
- GAST (gastrin)
- GPD2 (glycerol-3-phosphate dehydrogenase 2)
- HMGB1 (high mobility group box 1)
- HMGB3 (high mobility group box 3)
- HMOX1 (heme oxygenase 1)
- HSPA5 (heat shock protein family A (Hsp70) member 5)
- ICAM1 (intercellular adhesion molecule 1)
- IFNG (interferon gamma)
- IL17A (interleukin 17A)
- IL1A (interleukin 1 alpha)
- IL1B (interleukin 1 beta)
- IL2 (interleukin 2)
- IL6 (interleukin 6)
- IL6R (interleukin 6 receptor)
- IRAK2 (interleukin 1 receptor associated kinase 2)
- ITGAM (integrin subunit alpha M)
- ITIH4 (inter-alpha-trypsin inhibitor heavy chain 4)
- JAK2 (Janus kinase 2)
- LCN2 (lipocalin 2)
- LPL (lipoprotein lipase)
- LPO (lactoperoxidase)
- LRP5 (LDL receptor related protein 5)
- LTF (lactotransferrin)
- LYZ (lysozyme)
- MAP4K4 (mitogen-activated protein kinase kinase kinase kinase 4)
- MCEE (methylmalonyl-CoA epimerase)
- MED1 (mediator complex subunit 1)
- MMAA (metabolism of cobalamin associated A)
- MMAB (metabolism of cobalamin associated B)
- MMACHC (metabolism of cobalamin associated C)
- MMUT (methylmalonyl-CoA mutase)
- MPO (myeloperoxidase)
- MTOR (mechanistic target of rapamycin kinase)
- NAGS (N-acetylglutamate synthase)
- NCF4 (neutrophil cytosolic factor 4)
- NFE2L2 (NFE2 like bZIP transcription factor 2)
- NHS (NHS actin remodeling regulator)
- NLRP3 (NLR family pyrin domain containing 3)
- NR3C1 (nuclear receptor subfamily 3 group C member 1)
- PAGR1 (PAXIP1 associated glutamate rich protein 1)
- PCCA (propionyl-CoA carboxylase subunit alpha)
- PEBP1 (phosphatidylethanolamine binding protein 1)
- PHB2 (prohibitin 2)
- PIK3CA (phosphatidylinositol-4,5-bisphosphate 3-kinase catalytic subunit alpha)
- PKD1 (polycystin 1, transient receptor potential channel interacting)
- PLA2G1B (phospholipase A2 group IB)
- PLA2G2D (phospholipase A2 group IID)
- PLB1 (phospholipase B1)
- PLG (plasminogen)
- PPARG (peroxisome proliferator activated receptor gamma)
- PPBP (pro-platelet basic protein)
- PSAT1 (phosphoserine aminotransferase 1)
- PTX3 (pentraxin 3)
- RASA1 (RAS p21 protein activator 1)
- RASGRP1 (RAS guanyl releasing protein 1)
- RGS6 (regulator of G protein signaling 6)
- ROS1 (ROS proto-oncogene 1, receptor tyrosine kinase)
- RPS6KA3 (ribosomal protein S6 kinase A3)
- SAG (S-antigen visual arrestin)
- SCD (stearoyl-CoA desaturase)
- SET (SET nuclear proto-oncogene)
- SFTPA1 (surfactant protein A1)
- SIGIRR (single Ig and TIR domain containing)
- SIL1 (SIL1 nucleotide exchange factor)
- SIRT7 (sirtuin 7)
- SLC26A2 (solute carrier family 26 member 2)
- SLC9A6 (solute carrier family 9 member A6)
- SPINK5 (serine peptidase inhibitor Kazal type 5)
- TAT (tyrosine aminotransferase)
- TBX1 (T-box transcription factor 1)
- TGFB1 (transforming growth factor beta 1)
- TLR2 (toll like receptor 2)
- TLR4 (toll like receptor 4)
- TNF (tumor necrosis factor)
- TNFRSF1B (TNF receptor superfamily member 1B)
- TNFRSF21 (TNF receptor superfamily member 21)
- TP53 (tumor protein p53)
- TSC2 (TSC complex subunit 2)
- UFL1 (UFM1 specific ligase 1)
- YWHAZ (tyrosine 3-monooxygenase/tryptophan 5-monooxygenase activation protein zeta)
- ZC3H12A (zinc finger CCCH-type containing 12A)
